Famoxadone
Homo sapiens, DSigDB

Evidence: PubChem bioassay activity

Targets (7):
- AR (androgen receptor): Potency 5.4815 uM; Potency 5.5271 uM; AR Potency (uM) 5.91882 uM
- CYP19A1 (cytochrome P450 family 19 subfamily A member 1): Potency 61.5038 uM
- ESR1 (estrogen receptor 1): Potency 15.8489 uM; ER Potency (uM) 16.0534 uM; Potency 17.4781 uM; Potency 21.8224 uM
- NFE2L2 (NFE2 like bZIP transcription factor 2): Potency 0.615 uM; Ratio Potency (uM) 1.0129 uM
- NR1H4 (nuclear receptor subfamily 1 group H member 4): Potency 35.4813 uM
- PPARD (peroxisome proliferator activated receptor delta): Potency 24.6884 uM
- RXRA (retinoid X receptor alpha): Potency 31.6228 uM
